Relations of Homo sapiens ALOX12 in curated interaction databases, through Pathway Commons

ALOX12 interacts with ACTA2 (BioGRID) [PMID 17379189]; HNRNPH1 (BioGRID) [PMID 26760575]; ITGB4 (BIND/IntAct/BioGRID/HPRD) [PMID 10727209, 26037302]; KAT5 (HPRD) [PMID 15474031]; KRT5 (BIND/IntAct/BioGRID/HPRD) [PMID 10727209]; KRT85 (HPRD) [PMID 10727209]; LMNA (BIND/IntAct/BioGRID/HPRD) [PMID 10727209]; MYCN (BioGRID) [PMID 35013218]; PLA2G2A (IntAct/BioGRID/HPRD) [PMID 15474031]; PLA2G4A (BioGRID) [PMID 15474031]; TRIB1 (BIND/IntAct/BioGRID/HPRD) [PMID 10727209].